microRNA set: GO0048738 cardiac muscle tissue development
Species: Mus musculus
Database: miEAA, miRWalk GO mature

microRNAs (13):
- mmu-miR-20a-5p
- mmu-miR-205-5p
- mmu-miR-130a-3p
- mmu-miR-7b-5p
- mmu-miR-217-5p
- mmu-miR-486a-5p
- mmu-miR-149-5p
- mmu-miR-21a-5p
- mmu-miR-18a-5p
- mmu-miR-17-5p
- mmu-miR-19b-3p
- mmu-miR-216a-5p
- mmu-miR-214-3p
